response to nutrient
Homo sapiens, Gene Ontology annotations

Any process that results in a change in state or activity of a cell or an organism (in terms of movement, secretion, enzyme production, gene expression, etc.) as a result of a nutrient stimulus.

Identifier: GO:0007584
Synonyms: response to nutrients
Parent terms: is a response to nutrient levels; is a response to chemical
Child terms with annotated genes: cellular response to nutrient (39); response to vitamin (80); behavioral response to nutrient (1)
Aspect: biological process
Evidence codes: IBA biological aspect of ancestor; IEA electronic annotation; IEP expression pattern; TAS traceable author statement

Genes annotated directly (9):
- ENSA (endosulfine alpha): involved in, TAS PMID:9653196
- GCGR (glucagon receptor): involved in, TAS PMID:7773293
- BCKDHB (branched chain keto acid dehydrogenase E1 subunit beta): involved in, IBA
- PPARG (peroxisome proliferator activated receptor gamma): involved in, TAS PMID:10973253
- GNAI2 (G protein subunit alpha i2): involved in, TAS PMID:8587610
- SST (somatostatin): involved in, TAS PMID:6145156
- OGT (O-linked N-acetylglucosamine (GlcNAc) transferase): involved in, TAS PMID:9083068
- AKR1C3 (aldo-keto reductase family 1 member C3): involved in, IEP (has input hydroxyflavone) PMID:19007764
- GIPR (gastric inhibitory polypeptide receptor): involved in, TAS PMID:7556958

Genes annotated directly: involved in, IEA (46):
- ABCA1 (ATP binding cassette subfamily A member 1)
- ABCG5 (ATP binding cassette subfamily G member 5)
- ABCG8 (ATP binding cassette subfamily G member 8)
- ACACB (acetyl-CoA carboxylase beta)
- ACSL1 (acyl-CoA synthetase long chain family member 1)
- ADSL (adenylosuccinate lyase)
- AGL (amylo-alpha-1,6-glucosidase and 4-alpha-glucanotransferase)
- ALAD (aminolevulinate dehydratase)
- AMELX (amelogenin X-linked)
- APAF1 (apoptotic peptidase activating factor 1)
- ARSB (arylsulfatase B)
- ASS1 (argininosuccinate synthase 1)
- BCHE (butyrylcholinesterase)
- CCL28 (C-C motif chemokine ligand 28)
- COL1A1 (collagen type I alpha 1 chain)
- COX4I1 (cytochrome c oxidase subunit 4I1)
- CPT1A (carnitine palmitoyltransferase 1A)
- CYBB (cytochrome b-245 beta chain)
- DGAT2 (diacylglycerol O-acyltransferase 2)
- EPO (erythropoietin)
- FASN (fatty acid synthase)
- GCLC (glutamate-cysteine ligase catalytic subunit)
- GCLM (glutamate-cysteine ligase modifier subunit)
- HMGCS2 (3-hydroxy-3-methylglutaryl-CoA synthase 2)
- IGFBP2 (insulin like growth factor binding protein 2)
- LEP (leptin)
- LIPG (lipase G, endothelial type)
- LTA (lymphotoxin alpha)
- MLYCD (malonyl-CoA decarboxylase)
- NOD2 (nucleotide binding oligomerization domain containing 2)
- OXCT1 (3-oxoacid CoA-transferase 1)
- PKLR (pyruvate kinase L/R)
- POR (cytochrome p450 oxidoreductase)
- PPARA (peroxisome proliferator activated receptor alpha)
- RYR2 (ryanodine receptor 2)
- SFRP2 (secreted frizzled related protein 2)
- SLC27A4 (solute carrier family 27 member 4)
- SLC34A1 (solute carrier family 34 member 1)
- SLC6A19 (solute carrier family 6 member 19)
- SLC6A4 (solute carrier family 6 member 4)
- SREBF1 (sterol regulatory element binding transcription factor 1)
- TBXA2R (thromboxane A2 receptor)
- TFAM (transcription factor A, mitochondrial)
- TFRC (transferrin receptor)
- UCP3 (uncoupling protein 3)
- VCAM1 (vascular cell adhesion molecule 1)

Further genes annotated to more specific terms (90):
ABRAXAS2, ALDH1A2, ALPL, AQP3, ASCL1, BABAM1, BABAM2, BECN1, BGLAP, BMP7, BRCC3, CASR, CAT, CCND1, CD4, CDKN2B, CDKN2D, CDON, CSNK1A1, CXCL10, CYP1A1, CYP24A1, CYP26A1, CYP26B1, CYP27B1,
DNMT3A, EEF2, F5, F7, FES, FGF23, FOLR1, FOLR2, FOLR3, GAS6, GATA4, GDAP1, GPX1, GSTP1, HAL, HLCS, HSPA9, ITGA2, KL, KYNU, LPL, LRAT, MAP1B, MAT2A, MDM2,
MIR125B1, MTHFR, MTOR, NCOA1, NCOA3, NFE2L2, NFKBIZ, OTC, PDK2, PDX1, PENK, PHEX, PIM1, PLD1, POSTN, PPARD, PRMT1, PTH, RARA, RPS6KB1, SAMTOR, SCAP, SFRP1, SHMT2, SLC16A1,
SLC22A4, SOD2, SPP1, SRF, SRSF2, STC1, STC2, TGFB1, TPCN2, TRIM25, TSPO, TYR, USF1, VDR, XBP1
